Kinase: SGK3 (serum/glucocorticoid regulated kinase family member 3)
Species: Homo sapiens
Database: KEA3, PhosD.All library
Content: substrates predicted by PhosD

Predicted substrates (36):
- AKT1 (AKT serine/threonine kinase 1)
- AKT2 (AKT serine/threonine kinase 2)
- AKT3 (AKT serine/threonine kinase 3)
- AURKA (aurora kinase A)
- CDK5 (cyclin dependent kinase 5)
- CLK2 (CDC like kinase 2)
- CSNK2A1 (casein kinase 2 alpha 1)
- FIP1L1 (factor interacting with PAPOLA and CPSF1)
- GSK3A (glycogen synthase kinase 3 alpha)
- GSK3B (glycogen synthase kinase 3 beta)
- ILK (integrin linked kinase)
- LRRK2 (leucine rich repeat kinase 2)
- MAP2K5 (mitogen-activated protein kinase kinase 5)
- MAP3K1 (mitogen-activated protein kinase kinase kinase 1)
- MAP3K11 (mitogen-activated protein kinase kinase kinase 11)
- MAPK1 (mitogen-activated protein kinase 1)
- MARK2 (microtubule affinity regulating kinase 2)
- MTOR (mechanistic target of rapamycin kinase)
- NRBP1 (nuclear receptor binding protein 1)
- PDPK1 (3-phosphoinositide dependent protein kinase 1)
- PIM2 (Pim-2 proto-oncogene, serine/threonine kinase)
- PRKACA (protein kinase cAMP-activated catalytic subunit alpha)
- PRKCA (protein kinase C alpha)
- PRKCB (protein kinase C beta)
- PRKCD (protein kinase C delta)
- PRKCG (protein kinase C gamma)
- PRKCH (protein kinase C eta)
- PRKCZ (protein kinase C zeta)
- PRKD3 (protein kinase D3)
- PRKDC (protein kinase, DNA-activated, catalytic subunit)
- PTK2 (protein tyrosine kinase 2)
- RPS6KA1 (ribosomal protein S6 kinase A1)
- SGK1 (serum/glucocorticoid regulated kinase 1)
- SGK3 (serum/glucocorticoid regulated kinase family member 3)
- STK11 (serine/threonine kinase 11)
- STYK1 (STY kinase 1)
